cell leading edge
Danio rerio, Gene Ontology annotations

The area of a motile cell closest to the direction of movement.

Identifier: GO:0031252
Synonyms: front of cell; leading edge of cell
Parent terms: is a cellular anatomical structure
Child terms with annotated genes: ruffle (54); lamellipodium (69); leading edge membrane (52)
Aspect: cellular component
Evidence codes: IBA biological aspect of ancestor; IEA electronic annotation; ISS sequence or structural similarity

Genes annotated directly (7):
- cd2ap (CD2 associated protein): is active in, IBA
- clasp2 (cytoplasmic linker associated protein 2): located in, ISS
- dock8 (dedicator of cytokinesis 8): is active in, IBA
- fscn1b (fascin actin-bundling protein 1b): located in, IEA
- jmy (junction mediating and regulatory protein, p53 cofactor): located in, ISS
- scrib (scribble planar cell polarity protein): colocalizes with, ISS
- shtn1 (shootin 1): is active in, IBA | located in, ISS

Further genes annotated to more specific terms (125):
mtmr9, myo6b, arpin, gabrg1, enah, cttn, tlr4ba, dgkza, abi1b, cdc42bpab, myo1ca, shisa7a, sh3yl1, gabra1, scinlb, tlr4bb, pkn2b, rab13, gper1, swap70b, nav3, snx1a, nme2b.1, plekho1b, evlb,
tln1, si:ch73-362m14.4, abracl, antxr1d, aif1l, atp6ap2, palld, inpp5jb, ripor2, abi3a, amot, cyfip1, psd3l, abi3b, si:dkey-23k10.3, tlr4al, myo6a, baiap2b, gabra6b, capga, sh3rf1, pacsin1a, arhgef7a, vaspb, arhgap31,
pacsin1b, myo1cb, angptl3, itsn1, them4, dgkzb, antxr1a, wasf3a, lcp1, cdh2, adgrv1, si:ch73-334d15.4, kcnc1b, gabra6a, itgb1a, mtm1, inppl1a, phactr4b, arhgap44a, nckap1, rock1, cdc42bpaa, inpp5kb, fermt2, wasf2,
cobl, shisa7b, c2cd5, dagla, abi1a, swap70a, coro1cb, pacsin2, antxr1b, psd2, kcnc3b, eps8l3b, eps8l1b, srms, coro1ca, appl1, arhgef7b, lamp5, tln2b, gabra2a, inpp5ka, eps8l3a, gabra5, psda, antxr1c,
plekho1a, inppl1b, arhgef6, si:dkey-40c11.2, nherf1b, zgc:158689, evla, zgc:109889, fap, igf2bp1, shisa9b, srgap2, pstpip1a, baiap2a, cdc42bpb, myo1ha, abi2b, abitram, capgb, abi2a, scin, tln2a, phactr4a, shisa9a, dbnlb
